# ventral isthmic part of dorsal raphe nucleus

Organism: Mus musculus (genes given as human orthologs)
Source: Harmonizome dataset Allen Brain Atlas Adult Mouse Brain Tissue Gene Expression Profiles
Set type: tissue
Association: gene-tissue associations by differential expression of gene across tissues
Measurement: gene expression by in situ hybridization

High expression (660):
NME1, FGD5, HDAC6, TPH2, SLC22A3, CTHRC1, FANCL, DLL1, ZW10, HPS1, RTRAF, HSPE1, CLCN5, RIMKLB, FDFT1, ZFC3H1, SERGEF, BBX, DTNA, HTR1A, TRAPPC11, SLC6A4, PSME1, ATAD3A, ESR2,
CNTN1, MVD, HK1, PLEKHG4, RPS17, TET2, MAOB, ZNF692, LSR, SLC7A1, SLC19A3, CMTM2, CHPF2, P4HTM, PHKG2, SMYD3, SPAG4, BEND7, CPA5, CCL28, UMOD, PSMA6, MANSC4, TTC12, NCAM1,
CDYL2, SNRPN, SPG7, CRAT, WNT5A, CYP51A1, AP3B2, RCAN2, SCAMP5, VWA5B1, CNTNAP3, DRC11, SRP19, PGAP1, RABAC1, GCH1, TUBB3, HERC2, KCNK7, ERO1A, MCEMP1, SBK3, SCRIB, DNTTIP1, ACAT1,
PCDHAC2, C16orf46, SCOC, GIP, RCAN3, SCG5, ABAT, ZBTB2, UBP1, MVK, SH3GLB2, CCT4, KLF11, IER3IP1, NOP10, EXOC4, PTOV1, ZNF208, RHBDD1, TRIM36, BLTP1, DDX24, PMM1, PCDHAC1, HDAC3,
RIT2, EVA1C, MXD1, MEPE, ANTKMT, DCPS, SLC17A8, EN1, CRYBA2, HPF1, SLC71A1, ERAP1, STX3, IFT46, SORCS1, USP14, HCAR2, SLC10A2, KCNS3, CDS2, MAPT, GP1BB, CFAP36, MTERF3, SLC16A5,
AS3MT, BACE1, ZNF76, MAST1, C19orf44, PAFAH1B3, LRRC41, CBLN4, VIT, PRKN, CASTOR2, ARHGAP12, SPAG6, FAM8A1, RUNX1, RNF166, PGRMC2, AMIGO2, EIF4A2, FAM193A, USP34, CERT1, RAPH1, ORMDL2, GRIP2,
ACTR10, MIS18BP1, UBA2, FCHSD1, MAOA, CSDE1, MCRIP1, NAA16, ALG14, UCN, ACP6, DNAJC12, LRPAP1, ACACA, CD36, FAM184A, STARD13, RPAP1, NAV1, MAN2B2, TOM1L2, COLGALT1, TMX3, SEC23A, NOP56,
DRAP1, TSR2, C4orf46, SLC10A4, NXF1, RAC3, AMN1, TIMM17B, IRX4, AMPD3, FH, LONRF3, PSME3, SH2D7, MRPS15, NSUN3, GAB2, SQSTM1, PRKCQ, LAX1, BCL9, RPL14, ANKRD6, LAMP3, MSANTD4,
UGDH, HIGD1A, TMEM126B, COX4I2, MOSPD2, SLC36A1, SPAG16, EXOC5, RLIM, YARS2, PSMB2, COL4A2, PACSIN1, PPP1R14C, KIF3A, UQCRFS1, USP9X, CCT5, RASGRF1, SLC35E3, IGDCC3, XBP1, NTN3, RNF170, AGR3,
POGLUT1, SNX6, IPO8, PGD, METTL27, HEBP2, APEH, PCM1, STK33, NUP98, UGT2B17, SLIT2, MGA, VPS33B, CEP162, GPC5, PGM1, CDHR2, COQ4, TAS2R42, BIRC6, TMEM185A, TNS1, LANCL3, HAUS4,
TRIM47, TMEM179B, TOMM22, RUFY2, CLPS, SEC24A, GRAP, RPL37A, DDC, PSMB1, HNRNPH1, MRPL35, XRCC3, LRRC38, UBAP2, RGS2, DGKA, HSPA12B, ELAVL2, DDX6, BPNT1, LTAP1, ACLY, FAM149A, DYNLT4,
ASB5, MASTL, ARHGEF11, ADAMTS10, NDUFA2, PTBP2, TECR, TJAP1, ATP5MC1, LTBR, CARMIL3, ZNF266, PFDN4, CREBRF, GNPDA1, NOP58, ELOVL6, CUL4B, PTPN11, NFE2L1, ISM1, TSPAN6, VAV2, PRP4K, ACSL4,
CHD6, SLC5A7, SNRPD1, HSP90B1, SHMT2, ITGB2, SLC39A7, RPL10, ADA, DENND1B, MYOM3, NUP214, TRMT10B, ZNF639, EIF3I, ASCC1, GGA2, RFLNB, DUS2, CLPP, JMJD4, ATG12, VCP, MAFG, LRRC47,
ZFHX4, TMEM41B, CRHR2, CRADD, ZBTB7B, ALX4, TAAR5, OR2B11, MORF4L1, ITPR2, NXN, SERPINB7, HCRTR1, LRRC43, ATP6V1E1, AP3B1, LCTL, TBCD, SNRPD2, GRINA, TARBP2, OSBPL9, COQ6, ASL, TMEM175,
AP3D1, CERCAM, PPP1R3D, USP7, PLA2G3, PPARGC1B, DAPK3, AMIGO1, AP3S2, HS6ST2, CGREF1, ATG9B, ATPAF2, FNDC10, ADAM20, BCAT1, PSMG1, NCCRP1, PCDH10, GNG2, RBM4, TULP3, PCDH11X, TRAM1L1, PHPT1,
ZDBF2, SLC44A2, CRIP3, PSME2, HTR2B, PDGFRL, CUL9, ENPP5, SYP, AP2A1, GYG1, LRCH2, GUCY2F, OSCP1, CFI, ATG4B, TPGS2, PNPT1, HSPBAP1, ME1, SNRPD3, ZNF559-ZNF177, CHUK, CLCN7, HSD17B6,
DYNC2I1, IDUA, OPN4, OR52D1, COPS3, PODXL2, CACNA2D1, TP53, IPO4, NUDT11, ZNF799, PEA15, ILF3, ERH, IQCF1, MSTO1, RTN3, RBFOX2, CYB5B, PRXL2B, LNPK, NFKBIL1, TCAF1, ROPN1L, STAT2,
AGO2, COL25A1, LRRC46, MAN1B1, SUSD2, MYBPH, IRX1, CHD5, OPRL1, RAD9A, FLT3LG, SLC17A4, CCDC116, KLRD1, FCGR1A, FLII, SOX15, AVL9, EXOC1, ASB12, MID2, DLEC1, COMTD1, CORIN, NUBP2,
STON2, DPYSL2, SLCO3A1, LMF1, GREM2, ADAMTS5, GNG5, FBXO3, GALC, PALM2AKAP2, SMG6, LOC101928761, ALG5, RRAGB, PSEN2, NUP155, GALNT2, SLC9A7, S100A10, KLHL22, PQBP1, MGAT4C, EFCAB5, PTCHD1, IFT70B,
CLK3, BBS4, CSPP1, AKNAD1, MAP1B, ACADVL, CAMP, LNPEP, AP3M1, PANX1, TRA2B, GATAD1, TGM5, ASAH1, C10orf90, AASDHPPT, NCAPG, RPS10, PYROXD2, EOGT, ARHGEF15, ALDH5A1, ARHGEF10L, ZNF706, SLC22A17,
UQCRC1, RPL5, MCCC1, ANKUB1, PTDSS1, TMEM33, ARHGEF6, CIDEB, MAP2K2, CDAN1, EHD4, ARRB2, SLC36A4, CTBP2, RNASEL, NAT8B, SAXO4, PTGR2, RAB3GAP2, AK7, PFDN1, KLKB1, PSMB7, CTTN, OR13C8,
CSTA, SC5D, RNF34, ZBTB11, ATG5, TUBD1, PNMA3, UBXN7, HSDL1, HTR1B, POLR1C, MANBA, TNFSF13, UCK1, TTLL8, CBFA2T2, RPL23, SLC30A4, HPRT1, CITED1, IFT88, GALNT4, RRM2B, FAM228B, IDH1,
CALCRL, DTL, DGKQ, DNAH14, SLC18A2, SFRP5, ARFGEF1, SPOPL, SYNC, ADH4, MICOS10, KIDINS220, AIG1, ARMCX6, PEG3, HELT, GRIK2, TNKS, GPKOW, USH2A, FHIT, LIPT1, PAX5, PRMT2, SLC12A5,
CRMP1, OR8I2, ADH1C, DECR2, SS18, COPS6, FBXO11, PRRC2C, MARCHF7, FTMT, SLC22A23, ADCK5, PDILT, HM13, TCHHL1, SNX33, THSD7B, DACH1, ACTBL2, ATXN2, GANAB, CCDC28A, SLC6A15, DNAI3, SHISA2,
GSTO2, LRRC24, ZBED5, PPP1R27, KLC1, SEPTIN5, NAA80, ITGAD, CDK10, L1CAM, INSIG1, KXD1, PYGO1, SLC2A2, SMPD1, CDH8, ARHGAP9, KRT4, GABRA1, WNT16, VPS50, TRPM7, MAP2K3, NBR1, TRMT112,
CCAR1, NAPB, SMIM5, ZNF846, AKR1B1, KIFC3, POU2AF3, CAPZA1, MARCHF8, CACYBP, CDHR4, ZNF354B, RMC1, SIRT4, MAB21L4, NFKB1, RPRD1A, EIF4EBP3, ALDH6A1, CFAP44, ADH5, PPP1R16A, SHOC1, BTBD1, TMEM114,
SNRNP35, RPS2, CD46, NCAPH2, COL4A1, MEI1, KDELR2, STARD10, ATP6V1G1, PMEL

Low expression (455):
PAPOLB, HEYL, FBP1, APOF, DAB2, IL31RA, NIPAL1, BLVRB, COXFA4L3, YIPF7, SP6, DCTPP1, STRA6, RBM20, F10, UGT2A3, SIGLECL1, FBXO6, NANP, FADD, SLC4A11, CTSW, ANKAR, RFC4, PHF21A,
SDS, HOXC5, ITIH2, CEP95, SLC16A10, UBE2W, TSLIG3A, ESRP2, MTX1, ISX, SPMIP10, SEC14L3, TMEM220, PTGR1, ORC5, PRSS23, ITPRID1, TSSK2, CCDC12, NMI, ABHD16B, IGF2BP2, SOST, USP1, POP1,
CDC20, IL1A, TCL1A, LOC100129520, OR11A1, IL17RD, ORC1, SLFN12L, HAUS7, SERPINA6, OXGR1, MCUR1, TRDMT1, KRT31, RGS19, MET, MTA2, PPP1R3G, HIP1, CIMIP6, EIF4EBP2, PHKG1, TAL2, PHYHIP, REEP4,
SULT1B1, THAP11, C8orf33, ANKRD22, SERPINA10, MAD2L2, ECM2, IL24, CASP3, INPP5D, LDB2, LKAAEAR1, GYPC, PLSCR4, RFX2, YIPF4, DNAAF19, DNASE2B, SIX6, C1orf53, NUDT13, ITGA5, MIDN, GCC2, RGR,
AMBRA1, PXK, LUM, C9orf152, QRICH1, LCN8, BRIX1, TXLNB, SMARCE1, RSPH6A, ALOX5AP, LARP4B, INSRR, SORCS2, ALPI, YOD1, FSCN3, INF2, RALY, ELOVL4, PPP1R26, FAF1, INTS7, TNFSF4, GLIS1,
SYNGR4, KLF10, NAB2, RADX, RAB40B, SMO, DELE1, STK11, PLCH2, GBP4, PROS1, HSD3B1, PIERCE2, NUDT9, ESS2, CCDC80, MEF2D, MGME1, PRMT6, TMCO5A, LENEP, TOB2, ATP23, ATF7IP2, SLC25A45,
AP3S1, MAML3, MYLK4, FNDC7, TOR1AIP1, SPATA2L, CD7, TCAP, BLM, ADRB2, IDO2, ZNF605, WDR62, XRCC2, ZCCHC8, GCAT, GABRA5, CERS6, MS4A1, IL25, DDIT4L, THAP7, PLXND1, SULT2B1, NMRK1,
F2, C1orf146, MRGPRX2, SSMEM1, TRIB2, SMIM24, TBX19, IL18, HTR3B, MATN2, DHX33, PCDHGB2, KCNA10, RTKN2, SLC15A2, MTIF3, LIPI, ICAM2, RCN3, KLHL28, CDKL3, IL17B, SUGT1, FTSJ1, MAIP1,
UBE2C, LXN, ETFBKMT, CLBA1, PARP9, ZC3H18, TRIM54, MOCS3, ZCCHC24, AMDHD2, RCSD1, ZNF436, FURIN, HSD3B2, FCMR, SERPINB9, KCNS2, CYSLTR2, ATXN1, KIN, TGM1, CSTF2T, ESCO2, ARHGAP15, CLHC1,
TRIR, MYO1A, NEUROD2, B4GALT2, GUCA2A, TSSK3, BCL9L, ING4, NCOA2, PHTF2, TNNC1, IL40, ARSJ, ELOVL3, WDR19, WDR76, COX7A1, SH3BP1, SH2D4B, SNUPN, HLF, POLA1, SLC39A8, MEGF6, ZNF469,
GFY, PIGQ, MCEE, NXNL2, ROR2, GDNF, ACAP1, NPL, GPX6, REM2, XRCC6, CCL11, STPG3, VNN1, HNRNPA2B1, FAABTP, LRRC2, DVL2, VEGFC, TMEM164, POMK, LYRM2, CYP4A22, ASB10, FBXL5,
MATN4, MRPS21, PTK2B, ZNF14, CCDC9B, CXCR6, GRM4, DNAJB11, LIMD2, OPTC, FBXL20, LPAR4, SUGCT, C5orf47, ZBTB10, METTL23, TAAR2, DEPTOR, BORCS7, NALCN, TERT, BRPF3, CLPSL2, MYH3, CTDNEP1,
ARC, SERINC2, COMMD5, FZD1, MTMR2, PODN, CIMIP4, ANPEP, CCDC14, BET1L, TOX3, DUOXA2, NRN1, TIPE2, SP2, TRIM31, CDC40, ADAMTS15, SMIM3, KERA, NOL11, MLEC, SIL1, AADAT, SF3B3,
RNASE10, IGSF21, CLRN1, ARPP19, NRN1L, SLC38A11, TENT5D, PPP1R3C, HYAL3, NEK6, MPG, TPK1, LCN12, GNRHR, COA8, DMRT1, SORBS2, KBTBD11, POLR3C, HOXC10, PTGDR2, RIBC1, HHIPL1, ARHGAP22, PKHD1,
ATP6V1G3, CDH26, INO80, RIIAD1, EIF2B2, GATB, CWC27, AEBP2, MFAP2, HFE, GSDMD, OBSCN, ZWILCH, ZFP36, IKZF5, ANTXRL, MUC20, POLR1F, ITK, ARID3A, CNKSR1, ZMYND10, PPP1R3B, DHDH, FOXO1,
GPR15, CACNB4, GDPGP1, PPP3CA, FGL2, ZNF287, CD22, PGM5, SLC26A11, GJA3, NFATC4, ISG15, KCTD15, HTR4, ADRA2A, CHRNG, PLAT, DNM2, SPHKAP, CYB5R2, CDC42EP3, CBX4, TIPARP, MYO1F, TEK,
BORA, CES3, HLA-A, SH3TC1, CCDC73, BNC2, LHX2, NFXL1, MUSK, CXCL17, PARD3B, SPATA46, EFNA3, ADORA2A, ADGRF3, SPTY2D1, CLCA1, KRT36, CCN5, PRR5, C9orf78, THBS1, NR4A2, ARFRP1, TREH,
ANGPTL2, LCN10, VGLL4, KY, FBXL18, C8orf74, APOA4, SEC14L2, MED26, MED13L, XPO7, KRT23, RBP4, CCPG1, STOX1, TBC1D10A, LNX2, THEM5, SCGB1A1, MMP9, RBM12, ARHGAP10, NAT14, SYNJ2, SERTAD1,
TNNI2, FABP12, A1CF, CETN1, SIGLEC10
